microRNA set: positive regulation of muscle contraction (GO:0045933)
Species: Mus musculus
Database: miEAA, GO Annotations indirect mature

microRNAs (5):
- mmu-miR-17-5p
- mmu-miR-758-3p
- mmu-miR-324-3p
- mmu-miR-181a-5p
- mmu-miR-301b-3p
